Organism: Nakaseomyces glabratus CBS 138
Source: Gene Ontology annotations
Aspect: molecular function
Evidence codes: IEA electronic annotation

Genes annotated directly (1):
- CAGL0K05643g: enables, IEA

GO term: DNA-binding transcription repressor activity, RNA polymerase II-specific
A DNA-binding transcription factor activity that represses or decreases the transcription of specific gene sets transcribed by RNA polymerase II.
Identifier: GO:0001227
Synonyms: RNA polymerase II transcription regulatory region sequence-specific DNA binding transcription factor activity involved in negative regulation of transcription; transcriptional repressor activity, RNA polymerase II transcription regulatory region sequence-specific DNA binding
Parent terms: is a DNA-binding transcription factor activity, RNA polymerase II-specific; is a DNA-binding transcription repressor activity
